Wnt signaling, the planar cell polarity pathway
Homo sapiens, Rat Genome Database Pathway Ontology annotations

The planar cell polarity (PCP) Wnt signaling pathway plays an essential role in morphogenesis through the regulation of tissues patterning.

Identifier: PW:0000200
Parent terms: is a Wnt signaling, non-canonical pathway
Evidence codes: ISO sequence orthology; TAS traceable author statement

Genes annotated directly (16):
- CELSR1 (cadherin EGF LAG seven-pass G-type receptor 1): ISO PMID:17226800
- DAAM1 (dishevelled associated activator of morphogenesis 1): TAS PMID:17226800
- DVL1 (dishevelled segment polarity protein 1): ISO PMID:15608632
- DVL2 (dishevelled segment polarity protein 2): ISO PMID:17226800
- FZD3 (frizzled class receptor 3): ISO PMID:17226800
- FZD6 (frizzled class receptor 6): ISO PMID:17226800
- FZD7 (frizzled class receptor 7): ISO PMID:18177422
- FZD9 (frizzled class receptor 9): ISO PMID:18177422
- PRICKLE1 (prickle planar cell polarity protein 1): ISO PMID:17226800
- PRICKLE2 (prickle planar cell polarity protein 2): ISO PMID:17226800
- PTK7 (protein tyrosine kinase 7 (inactive)): ISO PMID:17226800
- RAC1 (Rac family small GTPase 1): ISO PMID:15608632
- RHOA (ras homolog family member A): ISO PMID:15637299
- SCRIB (scribble planar cell polarity protein): ISO PMID:17226800
- VANGL2 (VANGL planar cell polarity protein 2): ISO PMID:17226800
- WNT7B (Wnt family member 7B): ISO PMID:15608632; ISO PMID:18177422
